Set: intramuscular
Species: Homo sapiens
Database: Harmonizome dataset GeneRIF Biological Term Annotations
Set type: biological term
Association: gene-biological term associations from literature-supported statements describing functions of genes
Measurement: association by literature curation

Genes (20):
- CALCA (calcitonin related polypeptide alpha)
- CD244 (CD244 molecule)
- GNAS (GNAS complex locus)
- HGF (hepatocyte growth factor)
- ICAM1 (intercellular adhesion molecule 1)
- IGF1 (insulin like growth factor 1)
- IL6 (interleukin 6)
- NCR1 (natural cytotoxicity triggering receptor 1)
- NGFR (nerve growth factor receptor)
- PLAU (plasminogen activator, urokinase)
- PLIN2 (perilipin 2)
- PLIN5 (perilipin 5)
- PPARGC1A (PPARG coactivator 1 alpha)
- PTEN (phosphatase and tensin homolog)
- PTGIS (prostaglandin I2 synthase)
- SNCA (synuclein alpha)
- SPG7 (SPG7 matrix AAA peptidase subunit, paraplegin)
- TEK (TEK receptor tyrosine kinase)
- TGFBR2 (transforming growth factor beta receptor 2)
- VEGFA (vascular endothelial growth factor A)
